Organism: Homo sapiens
Source: Harmonizome dataset Pathway Commons Protein-Protein Interactions
Set type: interacting protein
Association: protein-protein associations from low-throughput or high-throughput protein-protein interaction data
Measurement: association by data aggregation

Genes (30):
- AR (androgen receptor)
- CHD4 (chromodomain helicase DNA binding protein 4)
- DNMT1 (DNA methyltransferase 1)
- ESR1 (estrogen receptor 1)
- HCFC1 (host cell factor C1)
- HDAC1 (histone deacetylase 1)
- HDAC2 (histone deacetylase 2)
- HDAC3 (histone deacetylase 3)
- HDAC4 (histone deacetylase 4)
- KDM1A (lysine demethylase 1A)
- MBD3 (methyl-CpG binding domain protein 3)
- MTA1 (metastasis associated 1)
- MTA2 (metastasis associated 1 family member 2)
- NONO (non-POU domain containing octamer binding)
- NR2C2 (nuclear receptor subfamily 2 group C member 2)
- NRF1 (nuclear respiratory factor 1)
- NRIP1 (nuclear receptor interacting protein 1)
- NUDT3 (nudix hydrolase 3)
- PML (PML nuclear body scaffold)
- POLD3 (DNA polymerase delta 3, accessory subunit)
- PSPC1 (paraspeckle component 1)
- RBBP4 (RB binding protein 4, chromatin remodeling factor)
- RBBP7 (RB binding protein 7, chromatin remodeling factor)
- RBM39 (RNA binding motif protein 39)
- RCOR1 (REST corepressor 1)
- SFPQ (splicing factor proline and glutamine rich)
- SIN3A (SIN3 transcription regulator family member A)
- SMARCA4 (SWI/SNF related BAF chromatin remodeling complex subunit ATPase 4)
- TRIM28 (tripartite motif containing 28)
- UBC (ubiquitin C)

Set: NR2C1
nuclear receptor subfamily 2, group C, member 1. This gene encodes a nuclear hormone receptor characterized by a highly conserved DNA binding domain (DBD), a variable hinge region, and a carboxy-terminal ligand binding domain (LBD) that is typical for all members of the steroid/thyroid hormone receptor superfamily. This protein also belongs to a large family of ligand-inducible transcription factors that regulate gene expression by binding to specific DNA sequences within promoters of target genes. Multiple alternatively spliced transcript variants have been described, but the full-length nature of some of these variants has not been determined. [provided by RefSeq, Jul 2008] (NCBI Entrez Gene Database, 7181)
Link: http://www.ncbi.nlm.nih.gov/gene/7181
